# protein catabolic process in the vacuole

Organism: Schizosaccharomyces pombe
Source: Gene Ontology annotations
Aspect: biological process
Evidence codes: ISO sequence orthology; TAS traceable author statement

The chemical reactions and pathways resulting in the breakdown of a protein in the vacuole, usually by the action of vacuolar proteases.

Genes annotated directly (3):
- cps1 (carboxypeptidase): involved in, TAS PMID:30422029
- cpy1 (vacuolar carboxypeptidase Y): involved in, ISO
- psp3 (serine protease Psp3): involved in, ISO

Identifier: GO:0007039
Parent terms: is a protein catabolic process
